# phosphotransferase activity, alcohol group as acceptor (GO:0016773)

Organism: Homo sapiens
Source: miEAA, GO Annotations indirect mature

microRNAs (43):
- hsa-miR-519d-5p
- hsa-miR-7110-3p
- hsa-miR-4772-3p
- hsa-miR-3156-5p
- hsa-miR-519e-5p
- hsa-miR-193a-5p
- hsa-miR-323a-3p
- hsa-miR-192-5p
- hsa-miR-515-5p
- hsa-let-7d-3p
- hsa-miR-1236-3p
- hsa-miR-6736-3p
- hsa-miR-629-3p
- hsa-miR-6890-3p
- hsa-miR-4667-3p
- hsa-miR-193b-3p
- hsa-miR-1470
- hsa-miR-6515-3p
- hsa-miR-1304-3p
- hsa-miR-26b-5p
- hsa-miR-5695
- hsa-miR-92a-1-5p
- hsa-miR-21-5p
- hsa-miR-584-5p
- hsa-miR-216a-5p
- hsa-miR-6875-3p
- hsa-miR-6787-3p
- hsa-miR-6512-5p
- hsa-miR-5193
- hsa-miR-615-3p
- hsa-miR-215-5p
- hsa-miR-1281
- hsa-miR-758-5p
- hsa-miR-218-2-3p
- hsa-miR-6873-3p
- hsa-miR-642a-5p
- hsa-miR-449c-3p
- hsa-miR-6895-3p
- hsa-miR-26a-5p
- hsa-miR-29b-2-5p
- hsa-miR-5580-3p
- hsa-miR-578
- hsa-miR-6817-3p
